embryonic axis specification
Homo sapiens, Harmonizome dataset GO Biological Process Annotations 2025

The establishment, maintenance and elaboration of a pattern along a line or a point in an embryo. (Gene Ontology, GO_0000578)

Link: http://amigo.geneontology.org/amigo/term/GO:0000578
Set type: biological process
Association: gene-biological process associations from curated gene annotations
Measurement: association by literature curation

Genes (18):
COBL, CRIPTO3, CXXC4, FZD5, HOXD8, MESP1, MESP2, PTCH1, RIPPLY1, RIPPLY2, SMAD2, SMAD6, STIL, TASOR, TBX3, TBXT, WNT1, WNT7A
